Organism: Homo sapiens
Source: Alliance of Genome Resources disease annotations
Evidence codes: IAGP association of genotype and phenotype

Associated genes (2):
- ARX (aristaless related homeobox): implicated, IAGP PMID:12177367
- ATP6AP2 (ATPase H+ transporting accessory protein 2): implicated, IAGP

Disease: syndromic X-linked intellectual disability Hedera type
A syndromic X-linked intellectual disability characterized by mild to moderate mental retardation and epilepsy that has material basis in mutation in the ATP6AP2 gene on chromosome Xp11.
Identifier: DOID:0060806
Synonyms: MRXE; MRXSH; syndromic X-linked intellectual developmental disorder, Hedera type; syndromic X-linked mental retardation, Hedera type; X-linked mental retardation with epilepsy
Parent terms: is a syndromic X-linked intellectual disability; is a epilepsy
